Organism: Mus musculus
Source: Alliance of Genome Resources disease annotations
Evidence codes: IEA electronic annotation

Associated genes (8):
- Mtmr4 (myotubularin related protein 4): implicated via orthology, IEA based on YMR1 (Sce)
- Mtmr2 (myotubularin related protein 2): implicated via orthology, IEA based on YMR1 (Sce), mtm (Dme)
- Mtmr3 (myotubularin related protein 3): implicated via orthology, IEA based on YMR1 (Sce)
- Mtmr9 (myotubularin related protein 9): implicated via orthology, IEA based on YMR1 (Sce)
- Mtmr7 (myotubularin related protein 7): implicated via orthology, IEA based on YMR1 (Sce)
- Mtm1: implicated via orthology, IEA based on MTM1 (Hsa), YMR1 (Sce), mtm (Dme), mtm1 (Dre)
- Mtmr6 (myotubularin related protein 6): implicated via orthology, IEA based on YMR1 (Sce)
- Mtmr1 (myotubularin related protein 1): implicated via orthology, IEA based on YMR1 (Sce), mtm (Dme)

Disease: centronuclear myopathy X-linked
A centronuclear myopathy that has material basis in X-linked inheritance of mutations in MTM1 on Xq28.
Identifier: DOID:0111225
Synonyms: CNMX; MTMX; XLCNM; X-linked myotubular myopathies; X-linked myotubular myopathy; XLMTM
Parent terms: is a centronuclear myopathy; is a congenital structural myopathy
